Organism: Candida albicans SC5314
Source: Gene Ontology annotations
Aspect: biological process
Evidence codes: IMP mutant phenotype

Genes annotated directly (1):
- HNV1: acts upstream of or within, IMP PMID:40484102

GO term: negative regulation of protein secretion
Any process that stops, prevents, or reduces the frequency, rate or extent of the controlled release of a protein from a cell.
Identifier: GO:0050709
Synonyms: down regulation of protein secretion; down-regulation of protein secretion; downregulation of protein secretion
Parent terms: is a regulation of protein secretion; is a negative regulation of protein transport; is a negative regulation of secretion by cell
Regulates: negatively regulates protein secretion
